ML050
Homo sapiens, Probes & Drugs

Targets (7):
- HTT (huntingtin): biochemical pActivity 5.25
- KMT2A (lysine methyltransferase 2A): biochemical pActivity 4.9
- LMNA (lamin A/C): biochemical pActivity 4.45
- MAPT (microtubule associated protein tau): biochemical pActivity 4.6
- MEN1 (menin 1): biochemical pActivity 4.9
- POLB (DNA polymerase beta): biochemical pActivity 4.1
- SKA: biochemical pActivity 5.43
